Organism: Mus musculus
Source: miEAA, miRWalk GO mature

microRNAs (2):
mmu-miR-190a-5p, mmu-miR-9-5p

microRNA set: GO0019673 gdp mannose metabolic process
